Gene set: GBX2 23144817 ChIP-Seq PC3 Human
Species: Homo sapiens
Database: Enrichr library ChEA 2022
Study: PMID:23144817
Set type: target genes near binding peaks of a transcription factor in ChIP experiments
Resource: https://maayanlab.cloud/chea3/

Genes (191):
ABCA9, ABCC3, ACSL1, ADCY8, ADK, ADNP, AGBL1, AGT, ANK3, ANKRD30A, ANXA7, ARID5B, AUTS2, B3GAT2, BICC1, CACNA2D3, CADPS2, CCBE1, CCDC85A, CCNY, CDH12, CDH13, CDKAL1, CEP170, CFTR,
CLASP2, CLSTN2, CNBD1, CNTN1, CNTN4, CNTNAP3, COL14A1, COLQ, CRISPLD1, CSMD3, CSPP1, CTNNA3, DAB1, DARS2, DDHD1, DGKB, DHRSX, DNM3, DPP10, DSE, EEF1A1, ELMO1, EPHA6, ERC2, FAM149B1,
FAT3, FBLN5, FBXO11, FER1L6, FGF12, FGF7, FHIT, FREM2, FUT8, GHR, GMDS, GPHN, GRB14, GRIA1, GRIK3, GTF2IRD1, HAO2, HHAT, HIF1A, HLF, HS6ST3, ICAM3, IL1RAP, IMMT, JAKMIP2,
JMJD1C, KCNB2, KCND2, KCNH1, KCNK9, KCNMA1, KCNN3, KCTD16, LAMA2, LCP2, LDB2, LGR5, LIN9, LRRC9, LYPLAL1, MACROD2, MAGI2, MAL2, MAP4K5, MDGA2, MMP16, MUC16, MYLK, MYRIP, NCOA2,
NEB, NELL1, NELL2, NFE2L2, NKAIN3, NLGN1, NNT, NOTCH2, NPAS3, NPSR1, NR5A2, NRG1, NRP1, NSMCE2, NTNG1, NUBPL, NXPH1, OLFM2, OPCML, OR5H1, OR8K3, OTUD7B, P4HA1, PARD3, PARD3B,
PCDH15, PCDH7, PCSK2, PDE11A, PHACTR1, PHF20L1, PI15, PLXNA4, PPP2R2B, PPP3CB, PRAMEF13, PRDM14, PRKAR2B, PRKG1, PTK2, PTN, PTPN14, PTPRD, PTPRG, PTPRR, RGPD1, RIMS2, RNF150, ROBO1, RPA3,
RPS6KC1, RTN1, RYR3, SAMD8, SBF2, SCFD2, SCN1A, SFMBT2, SGMS1, SLAMF1, SLC10A7, SLC16A7, SLC22A15, SLC26A7, SLC35F4, SLC38A6, SLIT3, SNAP25, SNRPN, SOCS4, SPATA16, SRGAP3, SRPK2, SSPN, SYT14,
SYT2, TBC1D5, TGFA, TIMD4, TNFRSF21, TPK1, UBR4, UGT3A1, ULK4, USH2A, VCL, VPS8, WDR49, WDSUB1, XYLT1, ZNF350
